microRNA set: presynapse
Species: Homo sapiens
Database: miEAA, miRPathDB GO Cellular component mature

microRNAs (1):
hsa-miR-6825-5p
